# Nicotine glucuronide

Organism: Homo sapiens
Source: Harmonizome dataset HMDB Metabolites of Enzymes
Set type: metabolite
Association: protein-metabolite associations by manual literature curation
Measurement: association by literature curation

Genes (19):
- UGT1A10 (UDP glucuronosyltransferase family 1 member A10)
- UGT2B11 (UDP glucuronosyltransferase family 2 member B11)
- UGT1A3 (UDP glucuronosyltransferase family 1 member A3)
- UGT1A8 (UDP glucuronosyltransferase family 1 member A8)
- UGT1A1 (UDP glucuronosyltransferase family 1 member A1)
- UGT2B7 (UDP glucuronosyltransferase family 2 member B7)
- UGT2B17 (UDP glucuronosyltransferase family 2 member B17)
- UGT1A9 (UDP glucuronosyltransferase family 1 member A9)
- GUSB (glucuronidase beta)
- UGT1A4 (UDP glucuronosyltransferase family 1 member A4)
- UGT2A1 (UDP glucuronosyltransferase family 2 member A1 complex locus)
- UGT2B28 (UDP glucuronosyltransferase family 2 member B28)
- UGT2B4 (UDP glucuronosyltransferase family 2 member B4)
- UGT2A3 (UDP glucuronosyltransferase family 2 member A3)
- UGT1A7 (UDP glucuronosyltransferase family 1 member A7)
- UGT2B15 (UDP glucuronosyltransferase family 2 member B15)
- UGT1A5 (UDP glucuronosyltransferase family 1 member A5)
- UGT1A6 (UDP glucuronosyltransferase family 1 member A6)
- UGT2B10 (UDP glucuronosyltransferase family 2 member B10)

Link: http://www.hmdb.ca/metabolites/HMDB01272
